Gene set: vesicle lumen
Species: Homo sapiens
Database: Harmonizome dataset GO Cellular Component Annotations 2015
Description: The volume enclosed by the membrane or protein that forms a vesicle. (Gene Ontology, GO_0031983)
Link: http://amigo.geneontology.org/amigo/term/GO:0031983
Set type: cellular component

Genes (78):
- F5 (coagulation factor V)
- ACTN4 (actinin alpha 4)
- CALR (calreticulin)
- APOB (apolipoprotein B)
- GHRL (ghrelin and obestatin prepropeptide)
- SERPINE1 (serpin family E member 1)
- VEGFC (vascular endothelial growth factor C)
- APP (amyloid beta precursor protein)
- APOE (apolipoprotein E)
- TF (transferrin)
- VEGFB (vascular endothelial growth factor B)
- SAA1 (serum amyloid A1)
- PDGFB (platelet derived growth factor subunit B)
- FGB (fibrinogen beta chain)
- ALDOA (aldolase, fructose-bisphosphate A)
- A2M (alpha-2-macroglobulin)
- HRG (histidine rich glycoprotein)
- APOA1 (apolipoprotein A1)
- LEFTY2 (left-right determination factor 2)
- HYOU1 (hypoxia up-regulated 1)
- FASLG (Fas ligand)
- ACTN2 (actinin alpha 2)
- FGG (fibrinogen gamma chain)
- GCG (glucagon)
- F13A1 (coagulation factor XIII A chain)
- SCGB3A2 (secretoglobin family 3A member 2)
- PLG (plasminogen)
- DEFA3 (defensin alpha 3)
- EGFR (epidermal growth factor receptor)
- DBH (dopamine beta-hydroxylase)
- IGF2 (insulin like growth factor 2)
- VEGFD (vascular endothelial growth factor D)
- HSPH1 (heat shock protein family H (Hsp110) member 1)
- CLU (clusterin)
- DEFA5 (defensin alpha 5)
- PROS1 (protein S)
- PCSK2 (proprotein convertase subtilisin/kexin type 2)
- PPBP (pro-platelet basic protein)
- SPARC (secreted protein acidic and cysteine rich)
- HSP90AA1 (heat shock protein 90 alpha family class A member 1)
- HP (haptoglobin)
- THBS1 (thrombospondin 1)
- ALB (albumin)
- SERPINF2 (serpin family F member 2)
- TGFB1 (transforming growth factor beta 1)
- EGF (epidermal growth factor)
- TGFB3 (transforming growth factor beta 3)
- KNG1 (kininogen 1)
- GAS6 (growth arrest specific 6)
- VWF (von Willebrand factor)
- TGFB2 (transforming growth factor beta 2)
- SCG3 (secretogranin III)
- VEGFA (vascular endothelial growth factor A)
- HGF (hepatocyte growth factor)
- LTF (lactotransferrin)
- FGA (fibrinogen alpha chain)
- PF4 (platelet factor 4)
- PDGFA (platelet derived growth factor subunit A)
- PCSK1 (proprotein convertase subtilisin/kexin type 1)
- CFD (complement factor D)
- TMSB4X (thymosin beta 4 X-linked)
- ZG16 (zymogen granule protein 16)
- FN1 (fibronectin 1)
- HPX (hemopexin)
- IGF1 (insulin like growth factor 1)
- HBB (hemoglobin subunit beta)
- SRGN (serglycin)
- TIMP1 (TIMP metallopeptidase inhibitor 1)
- ADA (adenosine deaminase)
- ACTN1 (actinin alpha 1)
- INS (insulin)
- F8 (coagulation factor VIII)
- HSP90B1 (heat shock protein 90 beta family member 1)
- SERPINA1 (serpin family A member 1)
- GIP (gastric inhibitory polypeptide)
- POMC (proopiomelanocortin)
- SERPING1 (serpin family G member 1)
- MMRN1 (multimerin 1)
